# Seckel syndrome 9

Organism: Xenopus laevis
Source: Alliance of Genome Resources disease annotations
Evidence codes: IEA electronic annotation

A Seckel syndrome that has material basis in homozygous mutation in the TRAIP gene on chromosome 3p21.

Associated genes (1):
- traip.L (TRAF interacting protein L homeolog): implicated via orthology, IEA based on TRAIP (Hsa)

Identifier: DOID:0070005
Synonyms: SCKL9
Parent terms: is a Seckel syndrome
